Organism: Drosophila melanogaster
Source: Alliance of Genome Resources disease annotations
Evidence codes: IEA electronic annotation

Associated genes (6):
- Acer (Angiotensin-converting enzyme-related): marker via orthology, IEA based on ACE (Hsa), ACE2 (Hsa)
- Ance (Angiotensin converting enzyme): marker via orthology, IEA based on ACE (Hsa)
- Ance-2 (Ance-2): marker via orthology, IEA based on ACE (Hsa)
- Ance-3 (Ance-3): marker via orthology, IEA based on ACE (Hsa), ACE2 (Hsa)
- Ance-4 (Ance-4): marker via orthology, IEA based on ACE (Hsa)
- Ance-5 (Ance-5): marker via orthology, IEA based on ACE (Hsa)

Further genes annotated to more specific terms (36):
Adgf-A Adgf-A2 Adgf-B Adgf-C Adgf-D Adgf-E BHD caly CG32271 CG33159 Dcr-1 E(z) E5 ems Fmr1 FoxP Ho if iPLA2-VIA JhI-21 Mer Mlh1 mnd nAChRalpha5 nAChRalpha6
nAChRalpha7 Nos pho Set2 smo sphe Spn28Dc tai Tehao Tl Utx

Disease: pleural disease
A thoracic disease which may involve inflammation of pleura, collection of air within the pleural cavity, abnormal collection of pleural fluid, abnormal growths on the pleura (pleural tumor) and pleural plaques. The main causes of pleural diseases including pleural effusions are congestive heart failure, malignancy, parapneumonic infections and pulmonary embolism.
Identifier: DOID:1532
Synonyms: disorder of pleura; non-neoplastic pleural disease; pleural diseases
Parent terms: is a lower respiratory tract disease
Child terms with annotated genes: pleurisy (6); pleural tuberculosis (9); pneumothorax (2); pulmonary blastoma (2); Pleural Neoplasms (16); Chylothorax (1)
